GO term: tetrahydrobiopterin biosynthetic process
Species: Xenopus tropicalis
Database: Gene Ontology annotations
Description: The chemical reactions and pathways resulting in the formation of tetrahydrobiopterin, the reduced form of biopterin (2-amino-4-hydroxy-6-(1,2-dihydroxypropyl)-pteridine). It functions as a hydroxylation coenzyme, e.g. in the conversion of phenylalanine to tyrosine.
Identifier: GO:0006729
Synonyms: 5,6,7,8-tetrahydrobiopterin biosynthetic process; tetrahydrobiopterin anabolism; tetrahydrobiopterin biosynthesis; tetrahydrobiopterin formation; tetrahydrobiopterin synthesis
Parent terms: is a diol biosynthetic process; is a pteridine-containing compound biosynthetic process; is a tetrahydrobiopterin metabolic process
Aspect: biological process
Evidence codes: IBA biological aspect of ancestor; IEA electronic annotation

Genes annotated directly (7):
- spr (sepiapterin reductase): acts upstream of or within, IEA | involved in, IBA
- pcbd2 (pterin-4 alpha-carbinolamine dehydratase/dimerization cofactor of hepatocyte nuclear factor 1 alpha (TCF1) 2): acts upstream of or within, IEA
- qdpr (quinoid dihydropteridine reductase): involved in, IBA
- gch1 (GTP cyclohydrolase 1): involved in, IBA
- pts (6-pyruvoyltetrahydropterin synthase): acts upstream of or within, IEA | involved in, IBA
- gch1l (GTP cyclohydrolase 1 like): involved in, IBA
- pcbd1 (pterin-4 alpha-carbinolamine dehydratase 1): acts upstream of or within, IEA
